Organism: Homo sapiens
Source: Harmonizome dataset GeneSigDB Published Gene Signatures
Set type: PubMedID
Association: gene-PubMedID associations by PubMedID of publication reporting gene signature
Measurement: association by data aggregation

Genes (14):
AHCYL1, ARHGAP29, CLCC1, CTBS, FUCA1, GNG10, ITPRIP, LTBP1, PNPLA4, SLC48A1, TAF13, TRIM13, TRIM33, UBE2R2

Gene list: 16188652-table1b
Study: PMID:16188652
Link: http://genesigdb.org/genesigdb/signaturedetail.jsp?signatureId=16188652-table1b
